# NONMMUG008439

Organism: Mus musculus
Source: miEAA, NPInter mature

microRNAs (13):
mmu-miR-344d-3p, mmu-miR-32-5p, mmu-miR-92b-3p, mmu-miR-369-3p, mmu-miR-363-3p, mmu-miR-410-3p, mmu-miR-367-3p, mmu-miR-25-3p, mmu-miR-344e-3p, mmu-miR-141-3p, mmu-miR-92a-3p, mmu-miR-137-3p, mmu-miR-342-3p
